GO term: ubiquitin ligase complex scaffold activity
Species: Macaca mulatta
Database: Gene Ontology annotations
Description: The binding activity of a molecule that brings together an ubiquitin ligase and an ubiquitin ligase-substrate adaptor, permitting those molecules to function in a coordinated way.
Identifier: GO:0160072
Parent terms: is a protein complex scaffold activity
Aspect: molecular function
Evidence codes: IBA biological aspect of ancestor; IEA electronic annotation

Genes annotated directly (9):
- CUL1 (cullin 1): enables, IEA
- CUL2 (cullin 2): enables, IEA
- CUL3 (cullin 3): enables, IBA; IEA
- CUL4A (cullin 4A): enables, IBA; IEA
- CUL4B (cullin 4B): enables, IBA | contributes to, IEA
- CUL5 (cullin 5): enables, IBA
- CUL7 (cullin 7): enables, IBA; IEA
- CUL9 (cullin 9): enables, IBA
- DDB1 (damage specific DNA binding protein 1): enables, IEA
